Set: PMC6902900 F2
Species: Homo sapiens
Database: Enrichr library PFOCR Pathways 2023
Study: PMC6902900
Set type: genes read from a pathway figure of a published paper
Resource: https://pfocr.wikipathways.org/

Genes (15):
CPT2 DEPTOR HIF1A RICTOR PDK1 CTLA4 TSC1 FOXO1 MYC TSC2 FAS FOXO3 PTEN FOXP3 GCK
